Transcription factor: THAP11 (THAP domain containing 11)
Species: Homo sapiens
Database: ChEA3 tissue library, brain
Content: genes co-expressed with the factor in samples of this tissue

Co-expressed genes (300):
RPSA, RPS2, RPL18, LSM4, IGDCC3, CTB-63M22.1, RPL19, RPS16, RPS15, SNRPB, RPL10A, RPS13, RPS5, FBL, RPL35, EIF3L, ZNF90, RPL11, TUBA1B, RPL30, NACA, RPS26, RPL36, AC090498.1, RPL7A,
CDT1, IMPDH2, RPS18, SERF2, TSEN34, RPL14, RPL18A, ANP32B, SLC25A3, RANBP1, FAU, RPL8, RPL12, LRRC75A, SELENOH, RPS3, AC016739.2, RACK1, RPS29, HNRNPF, RPS21, RPL13, RPS10, CENPV, RPL23A,
TMEM258, LOC102724594, MIF, RP11-864N7.2, TOMM6, RPS17, ATP5MG, RPL6, RP11-10A2.1, ZFP36L1, RPLP0, RP11-475C16.1, TMEM97, PCBP1, UBE2I, RPL27, ANAPC11, NACA2, BTF3, NDUFA6, RPL32, RPL28, YIPF2, C1QBP, PTBP1,
HNRNPM, SNRPD1, RPS20, RPS28, RPL22, NOP53, MRPS15, PHB2, SLC25A6, RP11-36C20.1, RPS8, RPL10, RPL4, RAN, AC010970.2, DTYMK, NDUFB7, RP11-621K7.1, MTA1, UHRF1, PABPC1, RPL12P38, UBA52, RPLP2, MRPS24,
TUFM, RP4-765C7.2, AKR7A2, RPS12, RPS6, CSNK2B, RPL23, RPS14, SNRPA, PRMT1, RPS27, PCBP2, TKT, TSPAN18, RP11-302I18.1, ODC1, RPL37, SF3B2, PAX3, SNRPD2, GINS2, RPL24, IGF2BP1, SRSF9, RPL35A,
RP3-337H4.6, RPS7, AHCY, PSMB4, MRPL14, TMEM14C, OR2AP1, PABPN1, EIF4A1, AC006386.1, AC012005.1, MZT2B, MTND2P19, RALY, NME4, NDUFS6, SRSF7, IGHV3-35, LSM7, PPIA, UQCRH, MRPL11, MEA1, YBX1, RPS23,
RPL3P4, STOML2, H2AX, SOX3, SNRPC, POLR2L, EIF3F, RP11-452G18.2, FEN1, RCC2, CTD-2396E7.7, NME2, H3-3A, TYMS, PA2G4, PSMA7, CFL1, RPL31, CTD-2287O16.1, BRI3, TCF3, RPL36AL, HSD17B10, HIGD2A, RP11-691N7.6,
RP11-12D24.6, CYC1, PARP1, NLE1, DENND1A, C11orf98, PCDH8, HINT1, TXNL4A, SSRP1, RPS12P5, RBM3, EEF1B2, UBL5, ATF4, RPS25, PRICKLE4, SIVA1, RPS24, APEX1, CDCA5, AC018738.2, DPM3, COMMD4, RP11-19P22.10,
APRT, FAM110A, RPS28P7, MXD3, PPP1R14B, RPL17, POU3F2, RPL38, AC000089.3, SUMO2, RPL5P3, EMC8, MYCN, EIF5AL1, AC140725.7, RP3-476K8.4, IDH2, EIF3H, JPT2, PCNA, FZD2, GATC, ELOB, HNRNPAB, SLC25A5,
COX7C, CSTB, CTD-2369P2.12, UQCR11, RCN1, CLCP2, MIF4GD, GYPC, LAPTM4B, RPL36AP48, BX682235.1, RP11-139G7.1, KIR2DS1, RP11-483E23.3, PHGDH, RP11-492M19.3, RPL27A, PHC2, UROD, UXT, CHAF1A, TRBV4-1, CH17-184J24.2, RP11-72J9.1, EIF3D,
ADSL, TMA7, RP11-529J17.5, RP11-247C2.1, RPL36A, IGHV3-41, FABP5, UBE2L6, RPL5, GNG5P1, SUMO2P5, TRMT112, RP4-785J1.1, RP11-290L1.7, RPS29P12, NDUFS5P2, CTD-2200P10.3, NXT1, MRPL57P7, RPL37P25, RP11-1033H12.3, RP11-586D5.3, FAM8A5P, TRAJ43, BLOC1S1,
CMTM3, SRM, IGHV8-51-1, COTL1P2, RP11-1267H10.4, TRAV20, SLC25A1P4, RP11-404F10.5, RP11-48L13.1, CH17-60O17.1, IGHV3-75, CYCSP30, DNAJC19P3, MGAT2P1, POLR2G, TRAJ57, IGHV1OR15-9, AC074033.1, DHX9, KRTAP2-4, CDCA4, IGLV3-26, KB-1410C5.4, IGKV1-32, TRBV4-2
